# photoperiodism

Organism: Homo sapiens
Source: miEAA, miRPathDB GO Biological process mature

microRNAs (4):
hsa-miR-17-5p hsa-miR-18a-5p hsa-miR-203a-3p hsa-miR-3939
